Set: Submucosal Gland Mucous cells - Respiratory System
Species: Homo sapiens
Database: Enrichr library HuBMAP ASCTplusB augmented 2022
Set type: marker genes of a cell type
Resource: https://hubmapconsortium.github.io/ccf-asct-reporter/

Genes (100):
CEACAM5, GPRC5C, TSPAN15, MUC5AC, ENTPD2, EVPL, LCN2, MB, TRIM31, SMPDL3B, CDH1, BCAS1, SLC22A3, TJP3, ERLN, LIPH, ARHGEF16, TMC5, FOXA2, FTLP14, MISP, INHBB, CELSR1, S100P, EHF,
HABP2, AC007325.2, P2RY2, WNT7B, RASSF10, RIPK4, TOX3, MTUS1, MLPH, MAP7, SPDEF, MUC5B, SFN, CLDN3, CEACAM6, RPH3AL, HNF1B, SCNN1A, B3GNT3, KPNA7, RBM47, KLHDC7A, ACY3, CCDC33, KRT8,
SULT2B1, AGR2, C19orf33, MYO5C, COBL, ST6GALNAC1, IGSF3, ELF3, FA2H, GOLT1A, LLGL2, ITGB4, PON3, AP1M2, C1orf116, GRB7, ALDH3A1, RAP1GAP, INAVA, PKP3, PRR15, GPRIN2, MMP7, KRT4, HID1,
MYO5B, BTC, TMEM184A, SPINT2, OR7E14P, POU2AF3, CRB3, FOXA1, FGFBP1, KIF12, KRT7, KRT18, RHOV, MALL, MST1R, TTC39A, C9orf152, TMEM92, CAMSAP3, CP, PLCH1, CD24, GPX2, KCNK5, PLEKHA7
